rhinovirus B14: curated Gene Ontology annotations
Source: UniProt-GOA
Evidence codes: IDA direct assay; ISS sequence or structural similarity

host cell cytoplasm (cellular component, GO:0030430)
- P03303 (Genome polyprotein): located in, ISS

host cell nucleus (cellular component, GO:0042025)
- P03303: located in, ISS

positive stranded viral RNA replication (biological process, GO:0039690)
- P03303: involved in, ISS

symbiont-mediated activation of host autophagy (biological process, GO:0039520)
- P03303: involved in, ISS

symbiont-mediated suppression of host mRNA export from nucleus (biological process, GO:0039522)
- P03303: involved in, ISS

symbiont-mediated suppression of host translation initiation (biological process, GO:0039606)
- P03303: involved in, ISS

cysteine-type endopeptidase activity (molecular function, GO:0004197)
- P03303: enables, IDA (has input UniProtKB:Q9C000; part of obsolete positive regulation by symbiont of host inflammatory response) PMID:33093214; enables, IDA (has input UniProtKB:Q9C000; part of obsolete positive regulation by symbiont of host inflammatory response) PMID:33410748

ribonucleoside triphosphate phosphatase activity (molecular function, GO:0017111)
- P03303: enables, ISS
